Organism: Homo sapiens
Source: Harmonizome dataset DGIdb Drug Targets 2026
Set type: drug
Association: protein-drug associations by data aggregation and curation
Measurement: association by data aggregation

Genes (12):
FFAR1, FFAR4, KCNB1, KCNK10, TRPM8, HNF4A, PPARA, ALOX15, PPARG, HPGD, ALDH1A1, NFE2L2

Set: LINOLEIC ACID
An octadecadienoic acid in which the two double bonds are at positions 9 and 12 and have Z (cis) steeochemistry. (Chemical Entities of Biological Interest Ontology, CHEBI_17351)
Link: https://dgidb.org/results?searchType=drug&searchTerms=LINOLEIC ACID
